sugar transmembrane transporter activity
Caenorhabditis elegans, Gene Ontology annotations

Enables the transfer of a sugar from one side of a membrane to the other. A sugar is any member of a class of sweet, water-soluble, crystallizable carbohydrates, which are the monosaccharides and smaller oligosaccharides.

Identifier: GO:0051119
Parent terms: is a carbohydrate transmembrane transporter activity
Child terms with annotated genes: monosaccharide transmembrane transporter activity (22)
Aspect: molecular function
Evidence codes: IBA biological aspect of ancestor; IDA direct assay; IEA electronic annotation

Genes annotated directly (1):
- swt-1 (Sugar transporter SWEET1): enables, IDA PMID:21107422; IEA; IBA

Genes annotated directly: enables, IEA; IBA (6):
swt-2, swt-3, swt-4, swt-5, swt-6, swt-7

Further genes annotated to more specific terms (22):
F11D5.7 ZK829.9 fdgt-2 Y61A9LA.1 F53H8.3 C03B1.7 R09B5.11 C03B1.13 K09C4.1 F13B12.2 fdgt-1 F11D5.5 K08H10.6 K09C4.4 K08F9.1 F48E3.2 Y39B6A.41 Y37A1A.3 Y39E4B.5 K09C4.5 slcf-2 C35A11.4
